# Progressive Myoclonus Epilepsy 12

Organism: Rattus norvegicus
Source: Rat Genome Database disease ontology annotations
Evidence codes: ISO sequence orthology

An autosomal recessive neurologic disorder characterized by onset of tonic-clonic seizures and/or myoclonus in the second decade of life. Caused by homozygous mutation in the SLC7A6OS gene on chromosome 16q22. (OMIM)

Genes annotated directly (1):
- Slc7a6os (solute carrier family 7, member 6 opposite strand): ISO from OMIM; ISO from ClinVar PMID:25741868

Identifier: DOID:9003808
Synonyms: EPM12; progressive myoclonic epilepsy 12
Parent terms: is a progressive myoclonus epilepsy
